# dTDP-4-dehydrorhamnose reductase activity

Organism: Arabidopsis thaliana
Source: Gene Ontology annotations
Aspect: molecular function
Evidence codes: IBA biological aspect of ancestor; IDA direct assay; IEA electronic annotation

Catalysis of the reaction: dTDP-6-deoxy-L-mannose + NADP+ = dTDP-4-dehydro-6-deoxy-L-mannose + H+ + NADPH.

Genes annotated directly (1):
- NRS/ER (nucleotide-rhamnose synthase/epimerase-reductase): enables, IDA PMID:15020741; IEA; IBA

Identifier: GO:0008831
Parent terms: is a oxidoreductase activity, acting on the CH-OH group of donors, NAD or NADP as acceptor
